Organism: Mus musculus
Source: Enrichr library MGI Mammalian Phenotype 2017
Set type: genes associated with a phenotype

Genes (36):
Adgrb1, Arhgef1, Bach2, Bcl2l11, Clpp, Cxcr4, E2f4, Fas, Fbxo7, Foxo3, Ifnar1, Il18, Inpp5d, Irak1, Lcp2, Nat10, P2rx5, Pclaf, Pepd, Pibf1, Prkdc, Ptprc, Rag1, Rhoh, Rnf10,
Secisbp2, Sms, Spns2, Tbx21, Tnfsf12, Tspo, Ube2g1, Uhrf1, Usp20, Wdr37, Xpa

Gene list: MP:0008044 increased NK cell number
